Pathway: BIOCARTA_PRION_PATHWAY
Species: Rattus norvegicus
Database: MSigDB C2, Enrichment Map gene sets
Note: members projected from human orthologs

Genes (12):
- Lamc1 (laminin subunit gamma 1)
- Dnajb6 (DnaJ heat shock protein family (Hsp40) member B6)
- Lama1 (laminin subunit alpha 1)
- Hspa5 (heat shock protein family A (Hsp70) member 5)
- Nfe2l2 (NFE2 like bZIP transcription factor 2)
- Prnp (prion protein)
- Rpsa (ribosomal protein SA)
- Aplp1 (amyloid beta precursor like protein 1)
- Lamb1 (laminin subunit beta 1)
- Bcl2 (BCL2, apoptosis regulator)
- Dnajb1 (DnaJ heat shock protein family (Hsp40) member B1)
- Gfap (glial fibrillary acidic protein)
